Organism: Homo sapiens
Source: Harmonizome dataset COSMIC Cell Line Gene Mutation Profiles
Set type: cell line
Association: gene-cell line associations by mutation of gene in cell line
Measurement: gene mutation by data aggregation

Genes (247):
A2ML1, ABCD4, ABCG8, ABHD11, ABLIM2, ABLIM3, ACAP3, ACOT11, ACTBL2, ADAM9, ADCYAP1R1, AFAP1L2, AFDN, AGMO, AGO1, AK1, AKR1A1, ALPK1, ANKRD36C, ANKRD6, AP3B1, ARFIP1, ASXL1, ASXL2, ATP2C2,
ATXN3, AVPR2, BANK1, BAP1, BIRC6, C2CD3, CACNA1F, CAMSAP2, CAPN13, CASZ1, CCDC136, CCL15, CCNB2, CD109, CDHR1, CEP128, CERK, CHD5, CLCN1, CLSTN2, CNTN1, CNTN4, COL12A1, COL13A1, COL5A1,
COL6A6, COLGALT2, CREBBP, CSHL1, CTNNA1, CWC25, CXCR4, DACT2, DCP1A, DDX46, DNAH10, DNAJC15, DNMT3A, DNPEP, DPP9, DYNC1H1, E4F1, EFCAB8, EMC1, EP300, EPHA2, EPM2A, EXT1, EXT2, FAT2,
FBN2, FBXO7, FGFR4, FLG, FLNC, FRAS1, FUT5, GAN, GGCX, GIPC2, GJB6, GOLGA8Q, GPAT2, GPR176, GRIN2A, H1-3, HELZ2, HES4, HIRA, HIVEP1, HLA-A, HOXC11, HSPA4, HYDIN, HYOU1,
IDI1, IFT122, IMPA1, IPO13, IRF5, ITGA4, JAK2, KCNK15, KIR2DL4, KIR3DL1, KLHL27, KLK14, KMT2D, KRABD5, LOXL1, LRP1, LRP6, LRRC37B, LRRIQ3, MAGEB5, MAML3, MAP2K1, MAP3K21, MICAL2, MIER3,
MINDY2, MRI1, MSH5, MUC4, MUC5AC, MUC5B, MUC6, MYC, MYH6, MYT1L, NACA, NADK, NAV2, NBPF10, NCAM1, NCBP1, NDNF, NEDD9, NID1, NINL, NLGN4X, NLRP13, NME4, NPR2, NRG1,
NUMA1, NUP133, NWD1, OBSCN, OCLN, OPN5, OR1J1, OR2T33, OR3A3, OR51E1, OR5D18, OR6C3, OR6K6, OR9G1, OTOGL, PABPC1L, PACSIN3, PCDH15, PCDHB4, PDE4DIP, PIGZ, PKD1, PKHD1, PLIN4, PNKP,
POLR2A, POMZP3, POTEC, PPIP5K1, PPOX, PRAM1, PRKD3, PRSS58, RAE1, RAI1, RANBP2, RBM6, RIF1, RPAP3, RSL1D1, RYR1, SACK1A, SCFD2, SEC14L5, SEMG1, SLC10A2, SLC12A6, SLC26A2, SLC35A2, SLC35A4,
SLC38A12, SLC39A4, SLCO4A1, SNRPB, SORCS2, SPATA31A6, SPEG, SRRM2, ST14, ST6GALNAC2, STAC3, STARD10, STEAP3, STK32C, SUN3, SZT2, TACC1, TAF1B, TBC1D8B, TENT5C, TLCD3B, TLN1, TNRC6B, TP53, TP63,
TRIB3, TRIM13, TRIM64B, TRPC4, TTC1, TTN, TUBB8, UMODL1, UNC13B, UQCRFS1, USE1, USP9X, VAV3, VCX, VDAC3, WDR82, XRCC6, YBX1, ZC3H4, ZC3H7A, ZNF44, ZNF700

Set: H3118
cell line derived from -666 (Catalogue of Somatic Mutations In Cancer)
